# PMC6890440-CAS-110-3695-s002.xlsx-MM 1S Up-Regulated genes-Table S1 List Of Up-Regulated Genes In RNA-seq Data 1 5 Fold-Changes In MM 1S And H929 Cells After TAS-117 Treatment

Organism: Homo sapiens
Source: Enrichr library Rummagene signatures
Set type: gene sets mined from supplementary tables of open-access papers
Resource: https://rummagene.com/

Labelled up (1121):
AAR2, ABCA1, ABCB1, ABCC1, ABCC5, ABHD2, ABLIM1, ABTB1, ACSS1, ACVR2A, ACVR2B, ADAM28, ADAM29, ADAM8, ADK, ADPRM, ADRB2, ADTRP, AFTPH, AGAP1, AGMAT, AGO4, AGPAT5, AHR, AIM2,
AKAP13, AKAP6, AKR1C1, AKR1C2, AKR1C3, AKR1C4, AKT1S1, AKT3, ALDH5A1, ALKBH2, AMPD1, ANGEL1, ANK3, ANKIB1, ANKRD10, ANKRD13C, ANKRD40, ANKRD44, APBA3, APMAP, APOL1, APOL2, APOL3, APOL4, APPL2,
ARFGEF1, ARHGAP12, ARHGAP22, ARHGAP25, ARHGAP45, ARHGAP6, ARHGEF3, ARHGEF6, ARID1B, ARID4B, ARID5B, ARIH2, ARL14EP, ARL4A, ARL6IP5, ARMC5, ASB16, ASB7, ASXL2, ATE1, ATG2A, ATG2B, ATG9A, ATL1, ATM,
ATOSA, ATXN1, ATXN1L, AVEN, B3GALNT2, BACH1, BACH2, BANP, BAZ2A, BAZ2B, BBC3, BBIP1, BBS10, BBS12, BBS9, BCAS3, BCL2, BCL2L11, BCL6, BEST3, BET1L, BEX1, BEX2, BEX4, BHLHA15,
BICRAL, BLK, BLOC1S4, BMF, BMI1, BOD1, BOD1L2, BRD1, BRD8, BRINP2, BROX, BTG1, BTG2, BTN2A1, BTN2A2, BTN2A3P, C8orf44-SGK3, CABLES1, CADM1, CADPS2, CALCOCO1, CALHM2, CAMK1D, CARD6, CARMIL1,
CASTOR2, CASTOR3P, CAV1, CBLB, CBLL1, CBLL2, CBLN2, CBLN3, CBX6, CBX7, CCDC117, CCDC120, CCDC127, CCDC174, CCDC28A, CCDC32, CCDC86, CCDC88C, CCN2, CCNDBP1, CCNL1, CCNL2, CCPG1, CD38, CD40,
CD55, CD59, CD86, CDC14A, CDC14B, CDC14C, CDC37L1, CDC42SE1, CDCA7L, CDIPT, CDKN1B, CDKN2AIP, CEBPZ, CECR2, CEP126, CEP68, CFLAR, CHD1, CHD7, CHERP, CHIC2, CHMP7, CHN2, CHPF2, CHST15,
CILK1, CIRSR, CLASP1, CLCN7, CLDN15, CLEC9A, CLIP4, CLK1, CLK4, CLN5, CLPX, CLUH, CMTR2, CNKSR1, CNNM3, CNOT6L, COA7, COG5, COL18A1, COL24A1, COMMD3-BMI1, COQ8A, CORO1B, CORO7, CPD,
CPEB3, CPED1, CPNE1, CPNE5, CPTP, CRACR2A, CRAMP1, CRBN, CREBBP, CREBRF, CRIPT, CRISP3, CRNKL1, CRTC2, CSDE1, CSNK1D, CSNK1E, CSNK1G3, CSRNP1, CSTF2T, CTDSP1, CTDSP2, CTIF, CTNS, CTSA,
CTSF, CTSS, CXCL10, CXCR4, CXXC4, CYLD, CYTH1, CYTIP, DAPK1, DCAF4, DCAF4L1, DCAF4L2, DCAF8, DCBLD1, DCC, DDI2, DDX11, DDX11L8, DDX12P, DDX17, DDX28, DDX31, DENND11, DENND2C, DENND4A,
DEPP1, DERL1, DGKD, DHX34, DHX37, DIMT1, DIP2C, DIPK1A, DISP3, DKC1, DNAAF2, DNAJB9, DNAJC16, DNAJC30, DOCK11, DOP1A, DPH1, DPH2, DRC2, DST, DSTYK, DTD2, DTX2, DTX3, DUSP11,
DUSP2, DUSP26, DUSP5, DYRK2, EAPP, EDA, EDEM3, EEF2KMT, EFEMP2, EGR2, EHF, EIF2AK3, EIF2AK4, EIF2B4, EIF4E3, EIF4EBP3, ELF1, ELK3, ELK4, ELP2, ENPP1, EPB41, EPB41L4A, EPC2, EPG5,
ERBIN, ERCC5, ERN1, ERO1B, ETFDH, ETFRF1, ETS1, ETV1, ETV6, EVA1B, EVI2A, EVI2B, EVL, EXOC1, EXT1, EZH1, FAHD1, FAM110B, FAM117A, FAM117B, FAM171B, FAM174B, FAM193B, FAM227B, FAM3C,
FAM86B1, FAM86B2, FAM8A1, FARP2, FAT1, FBH1, FBP1, FBRSL1, FBXL3, FBXL4, FBXL8, FBXO3, FBXO30, FBXO32, FBXO33, FBXW8, FCHO2, FCMR, FDXACB1, FEM1A, FERMT1, FGD3, FGD4, FHIP2A, FHL1,
FHL2, FIGN, FKBP11, FMO5, FNDC3B, FOXK1, FOXN3, FOXO4, FOXP2, FRAT2, FREM3, FRMD3, FRMD6, FRS2, FTL, FURIN, GAB1, GABARAPL1, GABARAPL3, GALK2, GALNT10, GALNT4, GALNT7, GAR1, GAREM1,
GCC2, GCSAM, GDNF, GEMIN5, GFRA1, GLG1, GLUL, GMFG, GNL3L, GNS, GPANK1, GPATCH4, GPD1L, GPLD1, GPR155, GPRIN3, GPSM3, GRAMD1C, GRAP, GRAPL, GRHL3, GRINA, GTF2B, GUCY1A1, GUCY1B1,
H1-2, H2AC25, H2AC4, H2AC8, H2BC13, H2BC5, H3C13, H3C14, H3C15, H3C2, H4C1, H4C11, H4C12, H4C13, H4C14, H4C15, H4C16, H4C2, H4C3, H4C4, H4C5, H4C6, H4C8, H4C9, HAGHL,
HBP1, HCLS1, HDAC5, HDAC7, HEATR1, HEBP2, HECA, HELB, HERC2, HERPUD2, HEY1, HEY2, HFE, HIGD1C, HIVEP2, HMBOX1, HOMER2, HPGD, HPS4, HSBP1L1, HSD17B11, HSF1, HSH2D, HSPBAP1, HYCC1,
HYKK, ICE1, ICOSLG, IFIH1, IFNAR1, IFT38, IFT74, IGF1R, IGFBP3, IGFLR1, IKBKB, IKZF3, IKZF5, IL10RA, IL12A, IL16, IL23A, IL24, IL27RA, IL2RG, IL6ST, IMP4, INAVA, ING4, INO80B,
INPP5K, INTS15, IP6K1, IPO4, IRAK2, IRF1, IRF3, IRS1, IRS2, ISCA1, ISCU, ISG20, ITGAL, ITGB5, JAK1, JCHAIN, JHY, JMY, JUNB, KANSL1, KAT5, KCNA3, KCNK1, KCTD12, KHNYN,
KIAA1217, KICS2, KIZ, KLF15, KLF2, KLF3, KLF5, KLF7, KLHDC2, KLHDC3, KLHL21, KLHL24, KLHL5, KMT5B, L3MBTL4, LAX1, LCA5, LENG8, LIMD2, LITAF, LMBR1L, LNPEP, LRCH1, LRIG1, LRP10,
LRRC2, LSG1, LTB, LTBP3, LTO1, LUC7L3, LURAP1L, LY75, LY75-CD302, LY9, LZTS2, MAF, MAF1, MAGEH1, MAGI2, MAML2, MAML3, MAN1A1, MANEA, MAP2K7, MAP3K1, MAP3K12, MARF1, MARS2, MARVELD3,
MAT2A, MAT2B, MAU2, MAX, MB21D2, MBNL2, MBTD1, MCL1, MCPH1, MDN1, MED12, MED13L, MED23, MERTK, METTL1, METTL16, MEX3C, MFGE8, MFNG, MGAT5, MIEF1, MINAR1, MLLT6, MLXIP, MME,
MNDA, MNT, MOAP1, MOB2, MOB3C, MOGS, MON1A, MORC3, MOSMO, MOSPD1, MPHOSPH8, MPZL3, MRFAP1, MRFAP1L1, MRM1, MSANTD3-TMEFF1, MTHFD2L, MTMR10, MTMR3, MTRR, MTURN, MTUS1, MXI1, MYBBP1A, MYO7A,
N4BP2L1, NABP1, NAF1, NAGK, NAGPA, NAT9, NATD1, NBR1, NCDN, NCF1, NCF1B, NCF1C, NCOA2, NCOA3, NCOR2, NDUFAF2, NDUFAF7, NECAP2, NECTIN3, NEDD9, NELL2, NF1, NFATC1, NFATC2, NFKBIA,
NIFK, NIP7, NIPBL, NLN, NLRP1, NMRK1, NOL6, NOP16, NOP2, NOP53, NOPCHAP1, NOTCH1, NOTCH2, NR1D1, NR1D2, NRDE2, NRG3, NT5C2, NUAK2, NUB1, NUGGC, NXF1, NXPE3, OAS1, OAS2,
OGFR, OGT, OPTN, ORAI2, ORAI3, OSBPL3, OSER1, OTUD1, OTUD4, OTULINL, OXNAD1, P2RX7, P2RY10, PABPC4, PAK5, PAN3, PAPOLA, PARM1, PBX1, PBXIP1, PCBP2, PCDH1, PCDH18, PCDH9, PCDHB11,
PCDHB12, PCMTD1, PCMTD2, PCNX2, PDCD4, PDE3B, PDGFD, PDK2, PDP2, PEAK1, PELI2, PERP, PEX6, PFDN4, PGM5, PHC2, PHC3, PHF12, PHF21A, PIGL, PIGR, PIK3CA, PIK3CG, PIK3IP1, PILRB,
PIM1, PIM2, PINK1, PLA2G15, PLAC8, PLAG1, PLCD1, PLCL2, PLCXD2, PLD6, PLEKHM1, PLEKHM3, PLIN2, PLK2, PMM2, PMS2, PNO1, PNPLA2, PNPLA7, POC1B-GALNT4, POFUT2, POLG2, POLR1B, POLR1G, POLR3C,
POLR3E, POU2AF1, POU2AF3, PPAN, PPAN-P2RY11, PPFIBP2, PPP1R16B, PPP1R9A, PPRC1, PRICKLE2, PRKAB1, PRKACB, PRKCQ, PROS1, PROX1, PRPF38B, PRR5, PRRC2B, PRUNE1, PSEN1, PTPN13, PTPN23, PTPRD, PTPRZ1, PUS1,
PUS7, PYHIN1, RAB11FIP2, RAB30, RAB39B, RAB43, RABGAP1L, RAD52, RAE1, RALBP1, RALGDS, RANBP10, RANBP17, RAPGEF1, RASA1, RASGEF1B, RASGRP3, RASSF6, RB1CC1, RBM15B, RBM38, RBM48, RBM5, RCL1, RCSD1,
RDH16, RERE, RESF1, REXO2, REXO4, RFX3, RGL1, RGMB, RGS1, RGS16, RGS20, RHOQ, RICTOR, RIGI, RIN2, RIOK1, RIPK1, RIPOR1, RND1, RNF113A, RNF125, RNF44, RNF5, RNPEPL1, ROR2,
RPF1, RPIA, RPL22L1, RPL34, RPL7L1, RPP25L, RPP38, RPP40, RPUSD2, RPUSD4, RRP1, RRP12, RRS1, RSL1D1, RTP4, RUNDC3B, RXRB, S100A6, S100Z, S1PR2, S1PR4, SACK1G, SAMD12, SAMD9L, SAT1,
SATB1, SCIN, SCN3A, SCN9A, SEC11C, SECISBP2L, SELENOP, SELENOW, SELL, SELPLG, SEMA3G, SEMA4B, SEMA6D, SERINC5, SETD1B, SETD6, SETDB1, SFT2D2, SGK1, SGK3, SGMS1, SGPL1, SGSH, SH2D4A, SH3YL1,
SLAMF6, SLC12A6, SLC25A46, SLC29A3, SLC2A9, SLC30A1, SLC33A1, SLC35F2, SLC35H1, SLC38A7, SLC39A7, SLC40A1, SLC43A1, SLC43A2, SLC44A1, SLC44A5, SLC48A1, SLC75A1, SLC7A7, SLC8A1, SLC9A9, SLC9B2, SLCO5A1, SMAD3, SMCR8,
SMG1, SMIM14, SMPDL3A, SMYD5, SNAPC4, SNCAIP, SNX20, SNX30, SOCS1, SOS1, SP100, SP110, SP140, SP140L, SPACA3, SPPL2A, SPRYD3, SPRYD4, SPSB3, SQSTM1, SRCAP, SRGN, SRM, SRPK2, SRRD,
SRRM2, SRSF8, ST3GAL6, ST6GAL1, ST8SIA4, STARD9, STAT2, STAT6, STK38, STK4, STX1A, STX5, SUN2, SUPT4H1, SURF6, SWT1, SYCE3, SYCP3, SYF2, SYNDIG1, SYNE2, SYS1, SYTL2, TAB3, TAF1D,
TAF4B, TAF7, TASL, TATDN2, TBC1D14, TBC1D15, TBC1D25, TBCC, TBL2, TCEANC, TCF4, TCP11L2, TEAD1, TECPR1, TENM1, TENT4B, TEPSIN, TEX10, TFAP4, TFB2M, TFIP11, TGFBRAP1, TGIF1, TGIF2, TGOLN2,
THEMIS2, THNSL1, THRA, TIPARP, TJP1, TLE1, TLR1, TLR4, TLR6, TM2D3, TMBIM1, TMCC2, TMEFF1, TMEM106B, TMEM115, TMEM119, TMEM123, TMEM127, TMEM140, TMEM150A, TMEM167B, TMEM185B, TMEM186, TMEM192, TMEM200B,
TMEM216, TMEM43, TMEM63A, TMEM69, TMEM86A, TMEM87A, TMTC2, TNFRSF14, TNFSF10, TNK2, TNS3, TOPORS, TOR4A, TP53INP1, TPBG, TPCN1, TPP2, TPRG1L, TPTEP2-CSNK1E, TRADD, TRAF3, TRANK1, TRAT1, TREML2, TRIM2,
TRIM23, TRIM27, TRIO, TRMT1, TRMT10B, TRMT10C, TRMT2A, TRMT61A, TRPV3, TRRAP, TRUB2, TSEN2, TSSC4, TTC17, TUBA1A, TUBGCP6, TUT7, TXLNG, TXNDC11, TXNL4B, UBALD1, UBD, UBE2D1, UBE3D, UBIAD1,
UBL3, UBL7, UBN2, UBR2, UBXN6, UFSP1, ULK1, UNKL, UPF1, UPF2, UPF3A, UPK1A, URB1, URI1, USE1, USP3, USP36, USP42, USP53, UTP20, UTP25, UTP3, UTP4, VCPIP1, VCPKMT,
VDR, VHL, VOPP1, VPS51, VSIG1, VWC2, WASHC4, WDCP, WDR11, WDR19, WDR26, WDR3, WDR36, WDR43, WDR45, WDR48, WDR70, WDR74, WDR81, WDTC1, WHAMM, WHRN, WIPI2, WNT5B, XBP1,
XRN1, YBX3, YOD1, YPEL2, YPEL3, YPEL5, ZBED6, ZBTB24, ZBTB26, ZBTB33, ZBTB34, ZBTB44, ZBTB9, ZC3H8, ZC4H2, ZDBF2, ZDHHC14, ZDHHC23, ZEB1, ZER1, ZFP36, ZFP36L2, ZFYVE1, ZHX2, ZKSCAN7,
ZKSCAN8, ZNF182, ZNF202, ZNF22, ZNF235, ZNF267, ZNF275, ZNF296, ZNF394, ZNF574, ZNF580, ZNF670, ZNF696, ZNF704, ZNF740, ZNF804A, ZNF852, ZNHIT2, ZNHIT6, ZRANB1, ZSCAN26

Study: PMC6890440
